Curated Gene Ontology annotations of one organism
Evidence codes: ISS sequence or structural similarity

mitochondrial inner membrane (cellular component, GO:0005743)
- MT-CYB (Cytochrome b): located in, ISS

Organism: Myotis alcathoe
